Disease: Leri-Weill dyschondrosteosis
Species: Homo sapiens
Database: Alliance of Genome Resources disease annotations
Description: An osteochondrodysplasia characterized by abnormal shortening of the forearms and lower legs, abnormal misalignment of the wrist (Madelung deformity of the wrist), and associated short stature and has material basis in heterozygous defects in the pseudoautosomal genes SHOX or SHOXY or by deletion of the SHOX downstream regulatory domain.
Identifier: DOID:0060847
Synonyms: Leri-Weil syndrome; LWD; Léri-Weill dyschondrosteosis
Parent terms: is a osteochondrodysplasia; is a Growth Disorders
Evidence codes: IAGP association of genotype and phenotype; IEA electronic annotation

Associated genes (2):
- SHOX (SHOX homeobox): implicated, IAGP
- SHOX2 (SHOX homeobox 2): implicated via orthology, IEA based on Shox2 (Mmu)
